Gene list: Neuromuscular Dysphagia
Species: Homo sapiens
Database: Harmonizome dataset DisGeNET Gene-Disease Associations
Link: https://www.disgenet.org/browser/0/1/0/C4025729
Set type: disease
Association: gene-disease associations curated from genetic association studies
Measurement: genetic association by data aggregation from genome-wide association and other genetic association studies

Genes (12):
ACTA1, COQ2, FARS2, KBTBD13, KLHL41, MAPT, MYPN, NEB, SLC25A42, TPM2, TPM3, TWNK
